# GOMF_3_5_RNA_EXONUCLEASE_ACTIVITY

Organism: Homo sapiens
Source: MSigDB 2026.2.Hs, GO molecular function

3'-5'-RNA exonuclease activity

Members (36):
- EXOSC2 (exosome component 2)
- ISG20L2 (interferon stimulated exonuclease gene 20 like 2)
- DIS3 (DIS3 exosome endoribonuclease and 3'-5' exoribonuclease)
- DIS3L (DIS3 like exosome 3'-5' exoribonuclease)
- ERI2 (ERI1 exoribonuclease family member 2)
- CNOT2 (CCR4-NOT transcription complex subunit 2)
- PNLDC1 (PARN like ribonuclease domain containing exonuclease 1)
- DIS3L2 (DIS3 like 3'-5' exoribonuclease 2)
- CNOT6L (CCR4-NOT transcription complex subunit 6 like)
- EXOSC3 (exosome component 3)
- SUPV3L1 (Suv3 like RNA helicase)
- ERI1 (exoribonuclease 1)
- CNOT7 (CCR4-NOT transcription complex subunit 7)
- PNPT1 (polyribonucleotide nucleotidyltransferase 1)
- TOE1 (target of EGR1, exonuclease)
- PAN3 (poly(A) specific ribonuclease subunit PAN3)
- ERI3 (ERI1 exoribonuclease family member 3)
- CNOT6 (CCR4-NOT transcription complex subunit 6)
- EXD2 (exonuclease 3'-5' domain containing 2)
- MYG1 (MYG1 exonuclease)
- EXOSC5 (exosome component 5)
- EXOSC10 (exosome component 10)
- EXOSC4 (exosome component 4)
- USB1 (U6 snRNA biogenesis phosphodiesterase 1)
- EXOSC9 (exosome component 9)
- CNOT1 (CCR4-NOT transcription complex subunit 1)
- PDE12 (phosphodiesterase 12)
- HELZ2 (helicase with zinc finger 2)
- PARN (poly(A)-specific ribonuclease)
- PAN2 (poly(A) specific ribonuclease subunit PAN2)
- NOCT (nocturnin)
- CNOT8 (CCR4-NOT transcription complex subunit 8)
- REXO2 (RNA exonuclease 2)
- POLRMT (RNA polymerase mitochondrial)
- ISG20 (interferon stimulated exonuclease gene 20)
- EXOSC7 (exosome component 7)

Exact source: GO:0000175
